Organism: Mus musculus
Source: PathWhiz, Enrichment Map gene sets
Note: members projected from human orthologs

Genes (7):
Hrh2, Gnb1, Adcy2, Gngt1, Ppp1ca, Prkacb, Creb1

Pathway: Intracellular Signalling Through Histamine H2 Receptor and Histamine
Identifier: PW000449
